ATF2 (activating transcription factor 2)
Homo sapiens, ChEA3 tissue library, all tissues

Content: genes co-expressed with the factor in samples of this tissue

Co-expressed genes (300):
TRBV21-1, RPL7P42, USP4, SNRPGP5, GAB3, PAIP1P1, PARP8, TRBV7-4, RP11-62H7.2, TAFA1, AL135791.1, PET117, YPEL1, CTC-287O8.1, TRAV39, RP4-742C19.12, POU5F2, MTCYBP14, VEZT, RPS23P6, TRBV5-4, ZC3HAV1, PRORY, WSB1, TRGV10,
RP11-157L3.11, DDX3X, DPYSL2, RP11-597G23.1, CICP12, NCOA2, SYS1, CELF2, KBTBD7, MSH3, NDUFA9P1, TRIM60, MBIP, BRWD1, RP4-635E18.9, CLASP2, FBXO3, NREP, ARL15, BTF3L4, MAGEB3, DCAF16, KLRK1, FNBP1L, MAPK8,
RETREG3, GFPT2, BRAF, CEP97, AKAP9, TSLIG3B, MLLT11, FBXW9, PIAS1, RUFY2, PELI2, PYROXD2, UBE2E3, ZNF808, PJA2, CBX5, FZD3, TIA1, RPA4, SRP9, RO60, NAPG, AP5M1, RAP1BP1, LDHAL6CP,
HSDL1, N4BP2L2, CRMP1, RP11-407P18.1, STAM2, RP1-76C18.1, MAP2, LCOR, SLC17A6, NUDT3, ZDBF2, WDR7, TUBA1A, RP11-33B1.1, MAP4K3, RP11-693N9.2, C18orf32, SMARCAD1, PTBP2, MAPK10, SCRN3, AKAP7, PTPRD, RUFY3, ZNF286A,
KIDINS220, MTMR6, EID2B, COQ10BP2, RTN1, PCMTD2, SPDYE5, GDAP2, ETNK1, PGAP1, ALG10B, AKR1B15, RP11-16E23.4, DAB1, USP33, SSBP2, WDR47, MAGI2, ZNF561, CXADR, ATPSCKMT, ZNF451, CCDC82, DCHS2, ST8SIA2,
PPP2R5C, RAB14, SLC8A3, RAB6A, XPR1, CEP170, KMT2E, ETV7, CDS2, TCF23, RPL31P52, PXYLP1, GSTA4, FBXL2, RPS6KL1, GNG2, PCNX4, ZNF460, UBA6, RNF111, MARCHF6, SARAF, KIF3A, CDK17, CAND1,
DNAJB14, P2RY10, TUBB3, LRCH2, CNTNAP2, UBE2B, YWHAQ, LMBRD1, SLC30A9, OPN4, RP3-403A15.5, CEP95, ZBTB41, RPL21P44, TTC3, EFCAB6, RFX3, TMTC4, STMN1, FSD1L, CREB1, FGGY, ANKRD46, TUBB2B, AL365202.1,
FAM217B, FUT9, TMEM169, PFN2, ZNF280D, RBBP5, VWA5B1, PDS5B, SOX11, MBD5, SOCS2, WASF1, CMTM1, RP11-462B18.1, HECTD2, LNPK, NBEA, SUGT1, TRMT13, PUM2, S100PBP, RP11-114G11.3, CBR4, FYN, TCF12,
APC, TBL1XR1, KLHL9, VWA7, BLCAP, NECAP1, GET1, ZNF484, ZNF141, SCOC, DCX, GGNBP1, TMEM35A, MAK, RSL24D1P8, ZNF555, ZNF568, GDAP1, RP1-102G20.2, CTD-2369P2.10, PPP2R2B, RAB18, PCDHB2, SHPRH, RP5-1198O20.5,
SYT11, EPHA5, ZRANB2, SLC4A8, CALM2, AASDHPPT, TAS2R18P, GCSAML, LRRC49, LEMD3, EPM2AIP1, KLHL28, DPYSL5, PPP6R3, INPP5F, ARID1B, CCDC66, PAK5, SCN9A, CTNNA2, ZNF738, ASH1L, UPF2, SOX5, FBXO11,
CEP290, MYEF2, ZBTB43, RAB2B, C2orf81, SCYL2, FRG1HP, BBS12, DCUN1D2, ASPA, BNIP3P40, RFX7, AP3S2, CCDC90B, SMAD1, NAF1, ZNF566, RP11-401N16.2, ZBTB25, KLHL24, CGGBP1, FNDC3A, NEK1, PCDHGA8, TIPRL,
JAKMIP2, ZFP1, PCDHA12, REEP1, TCF4, TMEM108, MRFAP1L1, GPATCH2L, SRGAP2C, USP31, PKIA, UBE3A, TAF7, ZBTB33, RICTOR, MMAA, SLC25A36, MYT1L, OLA1P3, CACNB4, ARL17B, PPIP5K2, SLC25A6P3, SOX6, RP11-291L19.1
